# LINC00865

Organism: Homo sapiens
Source: Enrichr library lncHUB lncRNA Co-Expression
Set type: genes whose expression correlates most with the named gene across public RNA-seq samples
Resource: https://amp.pharm.mssm.edu/lnchub/

Genes (100):
- EIF4A2 (eukaryotic translation initiation factor 4A2)
- ZNF626 (zinc finger protein 626)
- TG (thyroglobulin)
- PAPOLG (poly(A) polymerase gamma)
- NKX2-1 (NK2 homeobox 1)
- TMC4 (transmembrane channel like 4)
- KIAA1217 (KIAA1217)
- ECRG4 (ECRG4 augurin precursor)
- TMED4 (transmembrane p24 trafficking protein 4)
- RYK (receptor like tyrosine kinase)
- ZDHHC2 (zDHHC palmitoyltransferase 2)
- CTF1 (cardiotrophin 1)
- MFSD6L (major facilitator superfamily domain containing 6 like)
- BEX4 (brain expressed X-linked 4)
- ZNF486 (zinc finger protein 486)
- SVIP (small VCP interacting protein)
- NOD1 (nucleotide binding oligomerization domain containing 1)
- TRMT9B (tRNA methyltransferase 9B (putative))
- NUMA1 (nuclear mitotic apparatus protein 1)
- RAPGEF3 (Rap guanine nucleotide exchange factor 3)
- ZNF135 (zinc finger protein 135)
- PDE8B (phosphodiesterase 8B)
- AFF1 (ALF transcription elongation factor 1)
- MYLIP (myosin regulatory light chain interacting protein)
- CRYBG3 (crystallin beta-gamma domain containing 3)
- ITGA9 (integrin subunit alpha 9)
- ZC2HC1A (zinc finger C2HC-type containing 1A)
- ZBTB4 (zinc finger and BTB domain containing 4)
- INPP5J (inositol polyphosphate-5-phosphatase J)
- CNNM2 (cyclin and CBS domain divalent metal cation transport mediator 2)
- ATP13A4 (ATPase 13A4)
- TLE5 (TLE family member 5, transcriptional modulator)
- RIOX2 (ribosomal oxygenase 2)
- APLP2 (amyloid beta precursor like protein 2)
- TMEM50B (transmembrane protein 50B)
- RGL3 (ral guanine nucleotide dissociation stimulator like 3)
- TSHR (thyroid stimulating hormone receptor)
- LCA5 (lebercilin LCA5)
- CPQ (carboxypeptidase Q)
- DTX4 (deltex E3 ubiquitin ligase 4)
- AFAP1L2 (actin filament associated protein 1 like 2)
- ARMCX2 (armadillo repeat containing X-linked 2)
- NPNT (nephronectin)
- ITSN2 (intersectin 2)
- ZNF430 (zinc finger protein 430)
- HIRA (histone cell cycle regulator)
- SLC26A7 (solute carrier family 26 member 7)
- TDRP (testis development related protein)
- PRDM11 (PR/SET domain 11)
- CLIP4 (CAP-Gly domain containing linker protein family member 4)
- SNX1 (sorting nexin 1)
- LTBP3 (latent transforming growth factor beta binding protein 3)
- SFTA3 (surfactant associated 3)
- MUC15 (mucin 15, cell surface associated)
- NXF1 (nuclear RNA export factor 1)
- ZNF844 (zinc finger protein 844)
- MGAT4C (MGAT4 family member C)
- SLC25A29 (solute carrier family 25 member 29)
- LPCAT2 (lysophosphatidylcholine acyltransferase 2)
- LMO3 (LIM domain only 3)
- LDB1 (LIM domain binding 1)
- HHEX (hematopoietically expressed homeobox)
- ENTREP1 (endosomal transmembrane epsin interactor 1)
- MAGEF1 (MAGE family member F1)
- NT5C2 (5'-nucleotidase, cytosolic II)
- IKZF2 (IKAROS family zinc finger 2)
- DOCK9 (dedicator of cytokinesis 9)
- TCERG1L (transcription elongation regulator 1 like)
- DUOX1 (dual oxidase 1)
- ZFHX3 (zinc finger homeobox 3)
- FOXE1 (forkhead box E1)
- PPP1R13B (protein phosphatase 1 regulatory subunit 13B)
- BMPR1A (bone morphogenetic protein receptor type 1A)
- ZBED2 (zinc finger BED-type containing 2)
- DAPK2 (death associated protein kinase 2)
- FSCN2 (fascin actin-bundling protein 2, retinal)
- EPM2AIP1 (EPM2A interacting protein 1)
- SLC26A4 (solute carrier family 26 member 4)
- CCNI (cyclin I)
- ZSCAN18 (zinc finger and SCAN domain containing 18)
- PLPP3 (phospholipid phosphatase 3)
- ZNF662 (zinc finger protein 662)
- SLC4A5 (solute carrier family 4 member 5)
- ZNF772 (zinc finger protein 772)
- DRC11 (dynein regulatory complex subunit 11)
- PDE5A (phosphodiesterase 5A)
- ILDR1 (immunoglobulin like domain containing receptor 1)
- CRYGN (crystallin gamma N)
- IKZF4 (IKAROS family zinc finger 4)
- FAM174B (family with sequence similarity 174 member B)
- VSTM4 (V-set and transmembrane domain containing 4)
- PPP1R21 (protein phosphatase 1 regulatory subunit 21)
- WDR86 (WD repeat domain 86)
- SPRING1 (SREBF pathway regulator in golgi 1)
- PAX8 (paired box 8)
- NPC2 (NPC intracellular cholesterol transporter 2)
- PRSS45P (serine protease 45, pseudogene)
- ZNF431 (zinc finger protein 431)
- CDC50B (cell division cycle 50 P4-ATPase accessory subunit B)
- NSUN7 (NOP2/Sun RNA methyltransferase family member 7)
